# recognition of apoptotic cell (GO:0043654)

Organism: Homo sapiens
Source: miEAA, GO Annotations indirect mature

microRNAs (22):
hsa-miR-501-3p, hsa-miR-877-3p, hsa-miR-3121-5p, hsa-miR-106a-3p, hsa-miR-185-5p, hsa-miR-8064, hsa-miR-5589-3p, hsa-miR-8485, hsa-miR-324-5p, hsa-miR-26b-5p, hsa-miR-5739, hsa-miR-615-3p, hsa-miR-3665, hsa-miR-3610, hsa-miR-92a-3p, hsa-miR-223-3p, hsa-miR-502-3p, hsa-miR-501-5p, hsa-miR-5091, hsa-miR-450b-5p, hsa-miR-96-5p, hsa-miR-764
